Gene set: Cyclovirus NG12 replication-association protein (gene: rep)
Species: Homo sapiens
Database: Enrichr library Virus-Host PPI P-HIPSTer 2020
Set type: human proteins that interact, or are predicted to interact, with a virus or viral protein
Resource: http://phipster.org/

Genes (42):
YWHAH, NPM1, SRC, SQSTM1, APP, YWHAZ, STAT3, CDK2, ELAVL1, PAICS, DYNLL1, FN1, PFAS, YWHAB, EZR, LILRB1, YWHAQ, VCAM1, BAG3, TARS1, TRIM28, YWHAE, YWHAG, ARHGEF4, MSN,
VCP, MCM5, SFN, PSMC1, SUMO2, ARRB2, STAT1, EGFR, SUMO1, PKM, UBD, RAD23B, TAP2, UBC, ATM, CSNK2A1, GRB2
